Organism: Rattus norvegicus
Source: Gene Ontology annotations
Aspect: molecular function
Evidence codes: ISO sequence orthology

Genes annotated directly (1):
- Slc25a20 (solute carrier family 25 member 20): enables, ISO

GO term: carnitine:O-acyl-L-carnitine antiporter activity
Catalysis of the reaction: carnitine (mitochondrial) + O-acyl-L-carnitine (cytoplasm) = carnitine (cytoplasm) + O-acyl-L-carnitine (mitochondrial).
Identifier: GO:0005476
Synonyms: carnitine/acyl carnitine carrier activity; carnitine:acyl carnitine carrier activity; fatty acyl carnitine carrier
Parent terms: is a carnitine transmembrane transporter activity; is a O-acyl-L-carnitine transmembrane transporter activity; is a antiporter activity
